Phenotype: decreased tRNA wybutosine biosynthesis
Species: Schizosaccharomyces pombe
Database: PomBase single-locus phenotype annotations
Description: A cellular process phenotype observed in the vegetative growth phase of the life cycle in which the posttranscriptional modification of a guanosine residue in a tRNA molecule to form wybutosine occurs to a lower extent than normal.
Identifier: FYPO:0007026
Synonyms: decreased tRNA wybutosine biosynthesis during vegetative growth; decreased tRNA wybutosine biosynthetic process; decreased tRNA wybutosine formation; decreased tRNA yW formation; reduced tRNA wybutosine biosynthesis
Parent terms: is a abnormal tRNA modification

Genes whose perturbation gives this phenotype (3):
- trm7 (tRNA 2'-O-ribose methyltransferase): trm7+ (wild_type, Knockdown, cell growth assay) PMID:25404562
- trm732 (tRNA methylation protein): trm732delta (deletion, Substance quantification) PMID:25404562
- trm734 (protein Trm734): trm734delta (deletion, Substance quantification) PMID:25404562
